translation initiation factor binding
Macaca mulatta, Gene Ontology annotations

Binding to a translation initiation factor, any polypeptide factor involved in the initiation of ribosome-mediated translation.

Identifier: GO:0031369
Parent terms: is a protein binding
Child terms with annotated genes: eukaryotic initiation factor 4E binding (9); eukaryotic initiation factor 4G binding (1); eukaryotic initiation factor eIF2 binding (4)
Aspect: molecular function
Evidence codes: IBA biological aspect of ancestor; IEA electronic annotation

Genes annotated directly (5):
- POLR2D (RNA polymerase II subunit D): enables, IBA
- EIF2S2 (eukaryotic translation initiation factor 2 subunit beta): enables, IBA
- EIF2B5 (eukaryotic translation initiation factor 2B subunit epsilon): enables, IEA; IBA
- EIF3F (eukaryotic translation initiation factor 3 subunit F): enables, IBA; IEA
- GLE1 (GLE1 RNA export mediator): enables, IBA

Genes annotated directly: enables, IEA (11):
- LOC705696 (eukaryotic translation initiation factor 3 subunit C)
- TRIM32 (tripartite motif containing 32)
- ZPR1 (ZPR1 zinc finger)
- TBL2 (transducin beta like 2)
- FMR1 (Fragile X messenger ribonucleoprotein 1)
- SYT11 (synaptotagmin 11)
- EIF3M (eukaryotic translation initiation factor 3 subunit M)
- LARP1 (La ribonucleoprotein 1, translational regulator)
- EIF3B (eukaryotic translation initiation factor 3 subunit B)
- DDX3X (DEAD-box helicase 3 X-linked)
- EIF4EBP1 (eukaryotic translation initiation factor 4E binding protein 1)

Further genes annotated to more specific terms (11):
- C8H8orf88 (chromosome 8 C8orf88 homolog)
- EIF4E (eukaryotic translation initiation factor 4E)
- EIF4EBP3 (eukaryotic translation initiation factor 4E binding protein 3)
- NCK1 (NCK adaptor protein 1)
- PPP1R15A (protein phosphatase 1 regulatory subunit 15A)
- EIF4EBP2 (eukaryotic translation initiation factor 4E binding protein 2)
- ANGEL1 (angel homolog 1)
- HHEX (hematopoietically expressed homeobox)
- PPP1R15B (protein phosphatase 1 regulatory subunit 15B)
- EIF5 (eukaryotic translation initiation factor 5)
- EIF4G1 (eukaryotic translation initiation factor 4 gamma 1)
